Drugs and their targets in the Therapeutic Target Database (DSigDB)
Organism: Homo sapiens

CHEMBL396977: inhibitor of CES1
CHEMBL575281: inhibitor of CES1
5-Chloroisatin: inhibitor of CES1
CHEMBL273139: inhibitor of CES1
7-Trifluoromethylisatin: inhibitor of CES1
CHEMBL244630: inhibitor of CES1
CHEMBL269931: inhibitor of CES1
Ethanedione, dicyclohexyl-: inhibitor of CES1
CHEMBL573979: inhibitor of CES1
4-Chlorobenzil: inhibitor of CES1
3,3'-Dimethoxybenzil: inhibitor of CES1
CHEMBL244428: inhibitor of CES1
1,1,1-trifluorododecan-2-one: inhibitor of CES1
CHEMBL244425: inhibitor of CES1
CHEMBL257071: inhibitor of CES1
7-Chloroisatin: inhibitor of CES1
CHEMBL242067: inhibitor of CES1
4,7-Dichloroisatin: inhibitor of CES1
CHEMBL244426: inhibitor of CES1
2,2'-Dichlorobenzil: inhibitor of CES1
6-bromo-5-methyl-1H-indole-2,3-dione: inhibitor of CES1
5,7-Dichloroisatin: inhibitor of CES1
4,4'-Dichlorobenzil: inhibitor of CES1
1,2-bis(3,5-difluorophenyl)ethane-1,2-dione: inhibitor of CES1
ZINC03848035: inhibitor of CES1
N-METHYLNALOXONIUM: inhibitor of CES1
CHEMBL244633: inhibitor of CES1
CHEMBL270373: inhibitor of CES1
2,2-Dimethoxy-2-phenylacetophenone: inhibitor of CES1
CHEMBL273138: inhibitor of CES1
1-(2-iodoethyl)indole-2,3-dione: inhibitor of CES1
1-(4-nitrophenyl)-2-phenylethane-1,2-dione: inhibitor of CES1
2,2-Dimethyl-N-(2,4,6-trimethoxyphenyl)dodecanamide: inhibitor of CES1
CHEMBL437373: inhibitor of CES1
CHEMBL394806: inhibitor of CES1
N-Methylisatin: inhibitor of CES1
1-(3,4-dimethylphenyl)-2-phenylethane-1,2-dione: inhibitor of CES1
CHEMBL395018: inhibitor of CES1
Methanone, (4-methoxy-1,3-benzodioxol-5-yl)phenyl-: inhibitor of CES1
CHEMBL242931: inhibitor of CES1
